microRNA set: Stk32a
Species: Mus musculus
Database: miEAA, miRTarBase mature

microRNAs (6):
- mmu-miR-1264-3p
- mmu-miR-181a-5p
- mmu-miR-181b-5p
- mmu-miR-181c-5p
- mmu-miR-181d-5p
- mmu-miR-186-5p
